# coenzyme biosynthetic process (GO:0009108)

Organism: Caenorhabditis elegans
Source: WormEnrichr library GO Biological Process AutoRIF Predicted zscore
Set type: genes predicted for the term from their co-expression with genes already linked to it

Genes (200):
AC3.5, acdh-9, acds-10, ace-2, acer-1, acl-7, acox-1.4, acs-14, acs-5, act-5, adk-1, adsl-1, adt-2, alh-1, alh-12, alh-3, alh-4, alh-5, alh-6, alp-1, ampd-1, anmt-2, apy-1, asb-2, asg-2,
atn-1, B0303.11, bas-1, bca-2, bcat-1, bckd-1B, best-14, C05D12.3, C14H10.3, C18B2.5, C23H3.2, C33D9.3, C46G7.2, C49A9.3, cah-3, cdh-10, cest-33, cgr-1, col-166, col-168, coq-1, coq-8, cox-15, cpr-5, cpz-2,
cri-3, csq-1, ctsa-2, ctsa-3.1, cyp-13A2, D1054.8, daf-22, dap-3, dhcr-24, dhs-28, dhs-3, dlat-1, dlst-1, dpy-20, ech-5, eelo-2, elo-1, emb-8, eppl-1, etfa-1, exc-15, F09B12.3, F09E5.3, F32B5.6, F35F10.6,
F40A3.6, F41C3.2, F44A6.5, F53B3.6, F54D5.7, F55A11.6, F56F10.1, far-8, fbp-1, fozi-1, gas-1, gcst-1, gdh-1, ges-1, glt-1, gly-8, gob-1, got-1.2, got-2.2, gpd-2, gpd-3, gsnl-1, gst-26, gst-27, gst-36,
gst-6, gta-1, gyg-1, haf-4, haf-9, hpd-1, idhg-2, ifb-2, inx-16, ipgm-1, itx-1, K02D10.1, K02F3.2, K05C4.2, K09E2.3, lbp-6, let-754, lev-11, maph-1.1, math-26, mct-3, mdh-1, meic-1, mlc-1, mrpl-22,
mrps-27, mua-6, mxl-3, myrf-1, ncx-1, nep-22, nfs-1, nhx-2, nkb-3, nrfl-1, ola-1, pan-1, pcp-1, pcp-2, pcp-3, pdhb-1, pgk-1, pgm-1, pgm-2, pgp-3, phb-1, pho-1, pmp-2, pmp-4, pmp-5,
ptr-14, ptr-8, R07E3.1, ras-2, rskn-2, scav-1, sdha-1, sir-2.2, slc-36.2, smd-1, smp-2, snf-3, spig-11, spl-1, sptl-1, srlf-32, strt-10, tald-1, tba-4, tdo-2, tmem-135, tpi-1, tps-2, trak-1, tric-1B.1,
ttr-18, ttr-31, tufm-1, tyr-1, tyr-6, ucr-2.1, ucr-2.2, ugt-17, vha-11, vha-16, vha-20, vha-4, vha-6, W04E12.7, W10C8.5, xdh-1, Y32F6A.4, Y37E3.17, Y54F10AM.8, Y69A2AR.18, Y70G10A.3, zig-12, ZK1321.4, ZK593.3, ZK809.8
